Transcription factor: RARA (retinoic acid receptor alpha)
Species: Homo sapiens
Database: ChEA3 tissue library, prostate
Content: genes co-expressed with the factor in samples of this tissue

Co-expressed genes (300):
CCDC97, MED15, ATXN2L, FBRS, SLC12A4, SETD1A, BCL3, GLIS2, COL18A1, CDC42EP1, CIC, ARHGEF1, PIP5K1C, REXO1, FOXP4, EGLN2, ZBTB4, BCL9L, SRF, RELA, CASKIN2, RIN3, MRTFA, PITPNM2, NLGN2,
RUSC2, PML, KMT2B, CMIP, SBNO2, TEAD3, SAMD4B, ARHGEF17, NCOR2, CDC42EP4, ZDHHC8, FLNC, SYNPO, SIK3, SP2, FLNA, SORBS3, MAP3K14, TIMP2, GSK3A, VAC14, SLC8B1, TAF1C, STRN4, CNOT3,
TPCN1, PRKD2, DTX2, FHIP2B, TGM2, MED25, TNFRSF1A, HDAC7, RTEL1-TNFRSF6B, ZYX, TFE3, CYB5R3, SHB, ZMIZ2, PACS2, TAPBP, MAFK, TLN1, ZNF865, SYMPK, ERF, ABR, LZTR1, MINK1, UBALD1,
MYO9B, NECTIN2, CTIF, PGS1, RPTOR, FZR1, AMOTL2, DMWD, NUMBL, FBRSL1, SETD1B, UNK, INF2, PACS1, LCAT, IL4R, RIPOR1, RAB11B, HDAC5, LTBP4, MYH9, IGFBP4, NAB2, ZC3H4, DTX3,
BCAR1, PPARD, MBD6, PI4KAP2, NCKAP5L, CAMTA2, JUNB, ABL1, SYDE1, TGFB1, PLEKHM1, KSR1, NXN, RHBDF2, PLD2, LRP1, LZTS2, NFATC4, ZNF469, PLEKHO2, NUCB1, TEPSIN, CAPN15, SH2B1, TNRC18,
HNRNPUL1, CUEDC1, PXN, DLGAP4, ZNF574, STAT6, RAPGEF1, TYK2, FOSL2, CTDP1, PBX2, ARHGAP27, TMEM259, CYBC1, CNTNAP1, ATF6B, RP11-958N24.1, TJAP1, PLXNB2, HGS, SEPTIN9, KDM2A, EML3, AXIN1, PPP1R18,
CMTM3, SGSM2, TRIM8, TESK1, CLPTM1, ASXL1, CSNK1D, LRP10, CSNK1E, PRR14, ZNF335, SNPH, SNX33, SLC35H1, PDLIM7, GALNS, MYO15B, GIGYF1, TTYH3, ZFP36L1, ZNF516, BICRA, TMUB2, SOCS3, RANBP3,
PNPLA2, GAS6, PXDC1, GPC1, VSIR, CAVIN1, NFKB2, MAPK8IP3, TRIP10, SGSH, POLR2A, GAK, PHF1, PKD1, TMEM94, FHOD1, MTA1, DOCK6, ZNF423, MIDN, PKD1P6, CTDSP2, SEMA4B, TMEM184B, MAN2C1,
RFNG, PLEC, RAB11FIP5, FGFR1, LENG8, MEGF8, ACTN1, XYLT2, SEMA4C, TCIRG1, NLRC5, FURIN, DHX34, ABCC10, PLEKHG2, A4GALT, GGA3, TSPAN4, ADGRA2, ZC3H7B, AFAP1, MAPK7, SIPA1, WDR81, METRNL,
SRCAP, FLYWCH1, COL4A2, ARHGAP23, SLC39A13, FBXL19, CYTH1, KCTD10, PRR12, SSH1, MGRN1, PPP1R12C, ZNF219, MLLT6, ZC3H3, PER1, FBXO17, MXRA7, GRN, PKD1P1, CH507-42P11.8, TECPR2, FCGRT, SLC16A5, CEP170B,
DNM2, LMNA, SRC, CIZ1, DPF2, FHOD3, DENND2B, CTNS, NXPH3, DMPK, TNS2, MTSS2, ATN1, SIX5, SIPA1L3, LATS2, CREBBP, DLG4, WHRN, MEF2D, AMDHD1, SMG9, FMNL1, RBMS2, CHST15,
CDAN1, MRC2, HIC1, KLC1, EMILIN1, LAMA5, MVP, SNRNP70, IRS1, RASD2, PPT2, GRAMD1A, PAPLN, AP5Z1, RAVER1, SYVN1, MICAL3, RELB, ULK1, NPLOC4, PALM, KANK2, MGLL, MAPKAPK2, ZNF629
